# Egr2 (early growth response 2)

Organism: Mus musculus
Source: TransmiR v3, ChIP-seq

Level 1: binding at a predicted promoter (225):
mmu-mir-101c, mmu-mir-10a, mmu-mir-12180, mmu-mir-12181, mmu-mir-12185, mmu-mir-12186, mmu-mir-12187, mmu-mir-12188, mmu-mir-12191, mmu-mir-12192, mmu-mir-12193, mmu-mir-12196, mmu-mir-12197, mmu-mir-12198, mmu-mir-12201, mmu-mir-12202, mmu-mir-12205, mmu-mir-12206, mmu-mir-1231, mmu-mir-124-3, mmu-mir-1271, mmu-mir-132, mmu-mir-138-2, mmu-mir-139, mmu-mir-142a,
mmu-mir-142b, mmu-mir-146a, mmu-mir-15b, mmu-mir-16-2, mmu-mir-17, mmu-mir-181a-2, mmu-mir-181b-2, mmu-mir-187, mmu-mir-1893, mmu-mir-1895, mmu-mir-18a, mmu-mir-1900, mmu-mir-1903, mmu-mir-191, mmu-mir-192, mmu-mir-1932, mmu-mir-194-2, mmu-mir-1941, mmu-mir-1945, mmu-mir-1946b, mmu-mir-1956, mmu-mir-195a, mmu-mir-1964, mmu-mir-1970b, mmu-mir-1970c,
mmu-mir-199a-2, mmu-mir-19a, mmu-mir-19b-1, mmu-mir-203b, mmu-mir-20a, mmu-mir-212, mmu-mir-214, mmu-mir-219a-1, mmu-mir-219b, mmu-mir-21c, mmu-mir-297a-2, mmu-mir-297a-3, mmu-mir-297a-4, mmu-mir-297b, mmu-mir-297c, mmu-mir-3068, mmu-mir-3074-2, mmu-mir-3075, mmu-mir-3076, mmu-mir-3081, mmu-mir-3083b, mmu-mir-3086, mmu-mir-3089, mmu-mir-3100, mmu-mir-3102,
mmu-mir-330, mmu-mir-3473b, mmu-mir-3473c, mmu-mir-350, mmu-mir-3535, mmu-mir-3971, mmu-mir-425, mmu-mir-466a, mmu-mir-466b-1, mmu-mir-466b-2, mmu-mir-466b-3, mmu-mir-466b-4, mmu-mir-466b-5, mmu-mir-466b-6, mmu-mir-466b-7, mmu-mir-466b-8, mmu-mir-466c-1, mmu-mir-466c-2, mmu-mir-466c-3, mmu-mir-466d, mmu-mir-466e, mmu-mir-466f-1, mmu-mir-466f-2, mmu-mir-466f-3, mmu-mir-466g,
mmu-mir-466h, mmu-mir-466l, mmu-mir-466m, mmu-mir-466n, mmu-mir-466o, mmu-mir-466p, mmu-mir-467a-1, mmu-mir-467a-10, mmu-mir-467a-2, mmu-mir-467a-3, mmu-mir-467a-4, mmu-mir-467a-5, mmu-mir-467a-6, mmu-mir-467a-7, mmu-mir-467a-8, mmu-mir-467a-9, mmu-mir-467b, mmu-mir-467c, mmu-mir-467d, mmu-mir-467e, mmu-mir-497a, mmu-mir-497b, mmu-mir-5046, mmu-mir-5103, mmu-mir-5104b,
mmu-mir-5119, mmu-mir-5124a, mmu-mir-5129, mmu-mir-5135, mmu-mir-5136, mmu-mir-5615-1, mmu-mir-5620, mmu-mir-599, mmu-mir-6236, mmu-mir-6361, mmu-mir-6369, mmu-mir-6376, mmu-mir-6417, mmu-mir-6546, mmu-mir-669a-1, mmu-mir-669a-10, mmu-mir-669a-11, mmu-mir-669a-12, mmu-mir-669a-2, mmu-mir-669a-3, mmu-mir-669a-4, mmu-mir-669a-5, mmu-mir-669a-6, mmu-mir-669a-7, mmu-mir-669a-8,
mmu-mir-669a-9, mmu-mir-669b, mmu-mir-669c, mmu-mir-669d, mmu-mir-669d-2, mmu-mir-669e, mmu-mir-669f, mmu-mir-669g, mmu-mir-669h, mmu-mir-669i, mmu-mir-669j, mmu-mir-669k, mmu-mir-669l, mmu-mir-669m-1, mmu-mir-669m-2, mmu-mir-669o, mmu-mir-669p-1, mmu-mir-669p-2, mmu-mir-671, mmu-mir-678, mmu-mir-688, mmu-mir-6899, mmu-mir-6911, mmu-mir-6921, mmu-mir-6922,
mmu-mir-6924, mmu-mir-6927, mmu-mir-693, mmu-mir-6953, mmu-mir-6963, mmu-mir-6974, mmu-mir-6977, mmu-mir-6978, mmu-mir-6980, mmu-mir-6981, mmu-mir-6988, mmu-mir-6993, mmu-mir-6995, mmu-mir-7005, mmu-mir-7006, mmu-mir-701, mmu-mir-7011, mmu-mir-7012, mmu-mir-7022, mmu-mir-7044, mmu-mir-7055, mmu-mir-7059, mmu-mir-7060, mmu-mir-7065, mmu-mir-707,
mmu-mir-7072, mmu-mir-7073, mmu-mir-7079, mmu-mir-7085, mmu-mir-7088, mmu-mir-718, mmu-mir-721, mmu-mir-7226, mmu-mir-7240, mmu-mir-762, mmu-mir-7658, mmu-mir-7671, mmu-mir-7688, mmu-mir-804, mmu-mir-8091, mmu-mir-8092, mmu-mir-8096, mmu-mir-8104, mmu-mir-8105, mmu-mir-8111, mmu-mir-8116, mmu-mir-875, mmu-mir-9-3, mmu-mir-92a-1, mmu-mir-9768

Level 2: binding at a promoter supported by high-throughput data (391):
mmu-let-7a-1, mmu-let-7b, mmu-let-7c-1, mmu-let-7c-2, mmu-let-7d, mmu-let-7e, mmu-let-7f-1, mmu-let-7f-2, mmu-let-7g, mmu-let-7i, mmu-mir-101a, mmu-mir-101b, mmu-mir-103-1, mmu-mir-103-2, mmu-mir-106a, mmu-mir-106b, mmu-mir-107, mmu-mir-1190, mmu-mir-1191a, mmu-mir-1191b, mmu-mir-1192, mmu-mir-1249, mmu-mir-125a, mmu-mir-125b-2, mmu-mir-128-1,
mmu-mir-1291, mmu-mir-1306, mmu-mir-140, mmu-mir-146b, mmu-mir-148a, mmu-mir-149, mmu-mir-151, mmu-mir-152, mmu-mir-155, mmu-mir-15a, mmu-mir-16-1, mmu-mir-1668, mmu-mir-1839, mmu-mir-1843a, mmu-mir-1843b, mmu-mir-185, mmu-mir-186, mmu-mir-1892, mmu-mir-1894, mmu-mir-1898, mmu-mir-18b, mmu-mir-1902, mmu-mir-1927, mmu-mir-1929, mmu-mir-1930,
mmu-mir-1931, mmu-mir-1933, mmu-mir-1934, mmu-mir-1936, mmu-mir-1938, mmu-mir-193a, mmu-mir-193b, mmu-mir-1942, mmu-mir-1943, mmu-mir-1947, mmu-mir-1948, mmu-mir-1950, mmu-mir-1957a, mmu-mir-1958, mmu-mir-1960, mmu-mir-1962, mmu-mir-1967, mmu-mir-1968, mmu-mir-1981, mmu-mir-1982, mmu-mir-19b-2, mmu-mir-1b, mmu-mir-203, mmu-mir-207, mmu-mir-20b,
mmu-mir-210, mmu-mir-219c, mmu-mir-21a, mmu-mir-22, mmu-mir-23a, mmu-mir-23b, mmu-mir-24-1, mmu-mir-24-2, mmu-mir-25, mmu-mir-26a-1, mmu-mir-26a-2, mmu-mir-26b, mmu-mir-27a, mmu-mir-27b, mmu-mir-2861, mmu-mir-28a, mmu-mir-29a, mmu-mir-29b-1, mmu-mir-29b-2, mmu-mir-29c, mmu-mir-3058, mmu-mir-3060, mmu-mir-3061, mmu-mir-3062, mmu-mir-3064,
mmu-mir-3069, mmu-mir-3077, mmu-mir-3082, mmu-mir-3084-1, mmu-mir-3087, mmu-mir-3088, mmu-mir-3091, mmu-mir-3092, mmu-mir-3094, mmu-mir-3097, mmu-mir-3098, mmu-mir-30c-1, mmu-mir-30d, mmu-mir-30e, mmu-mir-31, mmu-mir-3101, mmu-mir-3108, mmu-mir-3112, mmu-mir-3113, mmu-mir-32, mmu-mir-320, mmu-mir-324, mmu-mir-326, mmu-mir-33, mmu-mir-331,
mmu-mir-339, mmu-mir-343, mmu-mir-345, mmu-mir-3473a, mmu-mir-3473d, mmu-mir-3473e, mmu-mir-3473f, mmu-mir-3473g, mmu-mir-3474, mmu-mir-3569, mmu-mir-3572, mmu-mir-3618, mmu-mir-3620, mmu-mir-363, mmu-mir-365-1, mmu-mir-378a, mmu-mir-3960, mmu-mir-3967, mmu-mir-449a, mmu-mir-449b, mmu-mir-449c, mmu-mir-466q, mmu-mir-491, mmu-mir-505, mmu-mir-5098,
mmu-mir-5100, mmu-mir-5101, mmu-mir-5106, mmu-mir-5107, mmu-mir-5113, mmu-mir-5114, mmu-mir-5116, mmu-mir-5121, mmu-mir-5122, mmu-mir-5123, mmu-mir-5125, mmu-mir-5128, mmu-mir-5130, mmu-mir-5131, mmu-mir-5132, mmu-mir-5133, mmu-mir-5134, mmu-mir-546, mmu-mir-5616, mmu-mir-5617, mmu-mir-5618, mmu-mir-5619, mmu-mir-5621, mmu-mir-5623, mmu-mir-5624,
mmu-mir-5625, mmu-mir-5709, mmu-mir-574, mmu-mir-6241, mmu-mir-6352, mmu-mir-6371, mmu-mir-6374, mmu-mir-6387, mmu-mir-6391, mmu-mir-6392, mmu-mir-6400, mmu-mir-6403, mmu-mir-6407, mmu-mir-6418, mmu-mir-652, mmu-mir-6537, mmu-mir-6539, mmu-mir-6541, mmu-mir-664, mmu-mir-6769b, mmu-mir-687, mmu-mir-6896, mmu-mir-6897, mmu-mir-6901, mmu-mir-6903,
mmu-mir-6904, mmu-mir-6905, mmu-mir-6907, mmu-mir-6908, mmu-mir-6909, mmu-mir-6910, mmu-mir-6912, mmu-mir-6914, mmu-mir-6915, mmu-mir-6916, mmu-mir-6919, mmu-mir-692-1, mmu-mir-6920, mmu-mir-6925, mmu-mir-6926, mmu-mir-6928, mmu-mir-6929, mmu-mir-6930, mmu-mir-6931, mmu-mir-6932, mmu-mir-6933, mmu-mir-6934, mmu-mir-6935, mmu-mir-6937, mmu-mir-6938,
mmu-mir-6939, mmu-mir-6942, mmu-mir-6943, mmu-mir-6945, mmu-mir-6948, mmu-mir-6951, mmu-mir-6952, mmu-mir-6954, mmu-mir-6955, mmu-mir-6956, mmu-mir-6960, mmu-mir-6961, mmu-mir-6962, mmu-mir-6964, mmu-mir-6965, mmu-mir-6967-1, mmu-mir-6967-2, mmu-mir-6968, mmu-mir-697, mmu-mir-6970, mmu-mir-6971, mmu-mir-6975, mmu-mir-6976, mmu-mir-6979, mmu-mir-6986,
mmu-mir-6987, mmu-mir-6989, mmu-mir-6990, mmu-mir-6992, mmu-mir-6994, mmu-mir-6996, mmu-mir-6997, mmu-mir-6998, mmu-mir-6999, mmu-mir-700, mmu-mir-7000, mmu-mir-7001, mmu-mir-7003, mmu-mir-7008, mmu-mir-7009, mmu-mir-7014, mmu-mir-7015, mmu-mir-7016, mmu-mir-7017, mmu-mir-7018, mmu-mir-7019, mmu-mir-702, mmu-mir-7021, mmu-mir-7023, mmu-mir-7024,
mmu-mir-7026, mmu-mir-7027, mmu-mir-7028, mmu-mir-7029, mmu-mir-7030, mmu-mir-7031, mmu-mir-7032, mmu-mir-7033, mmu-mir-7034, mmu-mir-7035, mmu-mir-7036b, mmu-mir-7038, mmu-mir-704, mmu-mir-7040, mmu-mir-7041, mmu-mir-7042, mmu-mir-7045, mmu-mir-7047, mmu-mir-7049, mmu-mir-7050, mmu-mir-7051, mmu-mir-7053, mmu-mir-7054, mmu-mir-7056, mmu-mir-7057,
mmu-mir-7058, mmu-mir-706, mmu-mir-7061, mmu-mir-7063, mmu-mir-7064, mmu-mir-7067, mmu-mir-7071, mmu-mir-7074, mmu-mir-7075, mmu-mir-7077, mmu-mir-7078, mmu-mir-7081, mmu-mir-7083, mmu-mir-7084, mmu-mir-7087, mmu-mir-7089, mmu-mir-709, mmu-mir-7090, mmu-mir-7092, mmu-mir-7093, mmu-mir-7115, mmu-mir-7116, mmu-mir-7117, mmu-mir-7118, mmu-mir-719,
mmu-mir-7212, mmu-mir-7213, mmu-mir-7219, mmu-mir-7225, mmu-mir-7227, mmu-mir-7235, mmu-mir-7236, mmu-mir-7237, mmu-mir-7243, mmu-mir-744, mmu-mir-7578, mmu-mir-760, mmu-mir-761, mmu-mir-763, mmu-mir-7647, mmu-mir-7648, mmu-mir-7650, mmu-mir-7651, mmu-mir-7652, mmu-mir-7653, mmu-mir-7655, mmu-mir-7657, mmu-mir-7659, mmu-mir-7661, mmu-mir-7663,
mmu-mir-7664, mmu-mir-7665, mmu-mir-7666, mmu-mir-7667, mmu-mir-7668, mmu-mir-7669, mmu-mir-7670, mmu-mir-7672, mmu-mir-7673, mmu-mir-7675, mmu-mir-7676-2, mmu-mir-7677, mmu-mir-7679, mmu-mir-7682, mmu-mir-7687, mmu-mir-7a-1, mmu-mir-7a-2, mmu-mir-8093, mmu-mir-8094, mmu-mir-8095, mmu-mir-8097, mmu-mir-8098, mmu-mir-8100, mmu-mir-8102, mmu-mir-8106,
mmu-mir-8107, mmu-mir-8108, mmu-mir-8112, mmu-mir-8115, mmu-mir-8118, mmu-mir-8119, mmu-mir-872, mmu-mir-874, mmu-mir-877, mmu-mir-879, mmu-mir-92a-2, mmu-mir-92b, mmu-mir-93, mmu-mir-98, mmu-mir-99a, mmu-mir-99b
